Gene list: Organelle
Species: Homo sapiens
Database: Harmonizome dataset COMPARTMENTS Experimental Protein Localization Evidence Scores 2025
Description: Organized structure of distinctive morphology and function. Includes the nucleus, mitochondria, plastids, vacuoles, vesicles, ribosomes and the cytoskeleton, and prokaryotic structures such as anammoxosomes and pirellulosomes. Excludes the plasma membrane. (Gene Ontology, GO_0043226)
Link: http://purl.obolibrary.org/obo/GO_0043226
Set type: cellular component
Association: protein-cellular component associations by integrating evidence from experimental studies
Measurement: association by data aggregation

Genes (1000):
SRRM1, CANX, ABCD3, GRSF1, BCAP31, NPY, GORASP2, RRP1B, GTPBP8, KTN1, SON, PDIA3, TUFM, SF3A1, PCK2, CS, KHDRBS1, SCAF4, GOLGB1, HNRNPM, ZFPL1, SLTM, EIF4ENIF1, THRAP3, TAF15,
TRIM28, NASP, NOLC1, HSPA9, GOLM2, NONO, HNRNPC, KHSRP, LUC7L3, PPM1G, ADPRS, PRPF19, ETFA, SARNP, MDH2, TPR, ANKRD2, GATAD2A, TMPO, NDUFAF2, CREB1, SDF4, TKT, KRI1, UTP6,
GNL2, QRICH1, TFG, GOLGA2, EBNA1BP2, TRAP1, SMARCC1, HSP90B1, PPP1R8, SAFB, GPKOW, FUT4, DUT, GRPEL2, LRPPRC, LRRC59, MRPL45, RBM12, PPP4R3B, HDAC1, GOPC, CMTM2, PDS5A, RCAN2, SFPQ,
NES, JUN, MTA2, HDGF, CHCHD2, ACAA1, HNRNPUL1, AKAP1, CCNT1, RRBP1, ATP5F1B, RALY, FTSJ3, GOLIM4, NDUFV3, RBM26, TOMM20, KIF20A, TMEM87A, TOMM70, PHB2, HNRNPA0, TFRC, SNX1, CLTA,
PLCH1, HNRNPK, IRF2BPL, PES1, DDX56, ETFB, NPAT, PRPF4, DAND5, BRD4, AP2B1, KIF4B, KIF4A, HNRNPU, DTNBP1, PRPF40A, FAAP24, PSMD6, ARGLU1, FIP1L1, RANBP6, DDX42, DDX50, NUMA1, FAM135B,
VPS26A, SHMT2, SFXN4, PCNT, SCAF8, SFXN1, SLC30A6, MCM4, PDS5B, SEPTIN9, TET2, HBP1, CDK5RAP2, SOX9, NOP58, HSPD1, EXOC4, RAB11FIP1, HFM1, API5, COX20, DNMT3A, IDH3A, SART1, MCOLN2,
CNN3, SNW1, BARHL2, NELFA, CFAP410, RECQL, ATF7IP, CFAP97, ZC3H18, FAM3C, U2AF2, PEX14, SERTAD2, TCOF1, SUPT5H, MKI67, CHAMP1, SNRPC, EZHIP, MTDH, HELQ, CRYBG2, GSDMC, CWC25, BCLAF1,
ZNF507, TGOLN2, NIFK, MAML1, EWSR1, ACADM, RBBP6, SMTN, GNL3, RPS6KA5, SERTAD4, DNAJC9, BSDC1, CLCC1, DHX9, GFM2, UBTF, CTBP1, KRT8, RAD21, TFAM, POLM, RBM38, RTN4, SIK3,
IMMT, CRTC2, SRSF6, CDX2, OXR1, METAP1D, PICALM, MSL1, IARS2, VAPB, GPRC5A, CIC, ANLN, LMX1A, YLPM1, POLR2F, ECHS1, CCDC12, SCAF11, RBM5, NCBP2, PDXDC1, JPH4, TJAP1, WDTC1,
NPM1, PGM1, SETD1A, ARID1A, LSM14B, XRCC1, GOLGA1, TAF11, RAMAC, ELOVL5, GRN, SMARCC2, HNRNPR, ABL1, MAN1A2, LDLR, FNDC1, PWWP2B, DDX5, SMCR8, FASTKD4, ARHGEF40, MIER1, NUCB2, KGD4,
GOLM1, CCDC137, SCRN2, GABPA, ZNF800, HDGFL2, MEF2C, RAD51, MCRS1, FYN, PROX1, ZNF148, GINM1, PCM1, NUP153, RSL24D1, PLD5, HEXIM1, ADNP, PM20D1, ALDH6A1, ACAD9, GTPBP2, MIPEP, KCNG1,
SLC38A10, PRCC, CWC27, RSBN1L, FGFR4, STX16, SEC23IP, HINT2, NACC1, OCIAD2, CHTOP, SUGP2, GTF2I, NOL8, MARVELD3, EMD, GIGYF1, ZNF317, TMA16, MEF2D, VTI1B, OGDH, ARMC10, EP300, HSDL2,
IRF2, NOP16, SURF2, PHACTR3, TICRR, PPHLN1, TTC19, RARB, PBX1, GLYAT, SRSF7, FCER2, MORF4L1, CPLANE2, PPP1R13B, CBLL1, WRNIP1, THAP4, RBM27, HSD17B4, RBM15B, TBL3, HADHA, GCC1, THOC1,
KIAA0586, USP36, LRRC23, JUND, BMS1, MTA1, TAB1, LTV1, PPIL4, BYSL, RAD23B, PHF3, WAPL, CCDC146, CTSA, QKI, ANAPC11, MPHOSPH10, POLR1F, INTS12, CCN2, HGS, SPAG7, RASGRF1, ESF1,
SOAT1, EYA3, ZNF326, IL17RC, WDR27, MCPH1, JAG2, ZBTB2, TMEM98, PARN, CLPX, ZNF266, PHF20L1, USF3, PSMD7, XPO5, DYRK4, NOM1, RGMA, AKAP8L, P4HA1, CD74, BPGM, PTPN1, NDUFB6,
TRIM52, AXIN1, IFI16, CCDC174, MAVS, MGMT, FDX1, SUCLA2, REXO1, CYP51A1, CREBBP, TMEM94, RBM6, MRPL30, TIPRL, CCDC57, SFTPA2, AGPS, CBX5, DMXL1, AMPD3, SIN3A, POLR2A, ARFIP1, FBXL19,
DDIT3, FUBP1, ILF2, ADAM19, BPNT1, COX5B, SLC35F4, ANAPC2, ANAPC4, TRMT44, CALU, NR5A2, CHCHD3, CHST12, TSLIG3A, RBM25, TEFM, STIM1, ZFR2, CALB1, APBB2, GTF3C6, DCAF5, SLC6A14, CALHM3,
BPIFB2, JSRP1, ZNF544, TPGS2, CDHR3, UBE3D, FAM50A, FTH1, HDAC9, RSL1D1, SECISBP2L, ZNF3, BRD1, ZSCAN1, SUPT20H, SRRM2, CITED2, LMNB1, MRPS22, KRT13, FUS, SMARCE1, TSPAN18, HSF4, ZNF470,
VAPA, NAP1L1, UBE4A, NOC2L, SLITRK3, PAFAH1B3, NOP56, TESK2, CD83, PTBP1, RBM8A, FAF2, PGM2, ICA1L, NUDT22, GALNT2, PDE8A, FXYD5, SUGP1, TOMM22, SERHL2, SLC10A3, ITIH1, GORASP1, ETV4,
NAALAD2, TSHZ1, GRPEL1, LIMD2, S100A4, URB1, CAAP1, SGTA, CD63, TIMM9, RPUSD3, ZSCAN21, SLC67A2, HDHD2, LFNG, TNFAIP1, CSE1L, PSIP1, LBR, NME7, RNF169, BLZF1, KIAA1671, JRKL, DDX41,
NUP54, SYCP2L, RFK, NSMAF, SLC26A2, SCG2, WDR81, APOOL, RBM10, RPL22L1, SRPX2, ZNF584, AKAP8, NCSTN, FRMD6, ZDHHC18, RBBP7, POMP, PTPRE, PTPRH, IFT20, ZNF280A, COX6B1, VIM, SIM2,
DEPDC4, ZNF862, BARX2, PPM1K, CDC50A, HIVEP3, DDX17, DDX18, PNPLA1, WDR93, CCDC47, CCDC40, PILRB, SHROOM1, NUTF2, PAPOLA, USP47, TRIM32, ZMYM3, SF3B6, TSTD1, BZW1, DPY19L4, GPX7, GBP5,
ATP5ME, NIPSNAP2, PPP4R3A, VPS26C, BICRA, SPACA9, GARIN5A, H3-4, SEPTIN12, H3C7, VCF2, CHD1L, BICRAL, ASXL2, VHL, ELOF1, SAAL1, CELF1, ZBTB11, RASEF, CCDC59, NUP35, NUP50, PELP1, SMARCB1,
NLRP10, PPIG, RARS1, SMAD3, SEC24C, CDC45, CEP63, CLOCK, FBXO34, FKBP4, ELMOD1, TERB2, RPS6KB1, ZNF574, ZNF821, TNKS, STIM2, RAD9A, SLC25A31, HS6ST2, FOXP1, HIP1, TAF1, DCAF11, TNFAIP8,
MITD1, WTAP, RACGAP1, GMEB1, TOX2, NSMCE4A, RAD17, ZFTRAF1, KRR1, VPS37A, AKAP4, SUB1, MEIS1, POGZ, CENPQ, RBM33, CAPN14, COG5, SMU1, TOR1AIP1, DCXR, CCDC86, PUF60, ZCCHC7, RNF208,
GAD1, OBSCN, VWA5B1, ETHE1, ZCCHC8, TBP, COG7, MRE11, MRPS9, CANT1, LRRC71, CDC42EP4, MTIF2, MORC3, CPOX, KAT6A, TIMMDC1, POLR1G, PPP1R21, ZNF687, COPS3, ARMCX3, CWC22, NKTR, TTF1,
SYMPK, MSH6, TCF20, RCC1, DPF2, TTC27, PHF20, CLYBL, CUL4B, ATG2B, UBA1, SRRT, FOXO3, CDKL5, POLR3E, SCAMP2, GPATCH4, TRAPPC14, PMEPA1, METTL17, SYAP1, GADL1, DNAI1, FAHD1, USP24,
WWTR1, UHRF2, MCM6, TREM2, BBS7, RBM48, YIPF3, ZNF655, BCORL1, PPP4R2, COPE, TRIM3, PDZD2, ZNF638, CEBPE, FKBP5, POLDIP3, ERCC5, HADH, GPATCH1, LRRC41, TTI2, EXOSC9, FHL2, BOC,
TCEANC, IFRD2, LPCAT1, TIPARP, MLF2, MAX, PTPMT1, PCDHB11, RESF1, RGN, SP2, SETDB1, ZC3H14, NUP188, ZC3H4, RRM2B, MASP2, GARIN2, CCAR1, KIF1C, CCNL1, MOK, WIPF2, KNL1, NEURL1B,
ALPK2, MCMBP, KNOP1, ANKRD40, FADD, BTNL8, SLC1A5, DDX1, ZFHX3, AKAP9, POLR3C, ANKMY2, POLN, FABP2, GOLGA8B, VPS13A, COL14A1, RPL12, SKA1, CITED4, KCTD18, UBA3, SRSF11, EPG5, ACY1,
ZNF142, BUB3, ATP6V1E1, PROSER3, RFC5, OXA1L, TCIRG1, PYURF, POLR3B, HDAC6, RARG, NOP2, FBXO32, ACBD3, WDHD1, CLPP, COL11A1, SETMAR, TSPAN33, TARBP1, SUN2, USP22, MMP1, USP33, COL5A1,
FOXP3, CDC25C, NOL10, CSTF2, WRN, METTL14, FBXL4, PITRM1, RNASE3, ERAP2, FAM9B, P4HB, INTS8, CCDC136, BRF2, RNF2, ZNF695, ZNF347, STC2, EPS8, MKX, HIBADH, BRINP1, ARHGEF10, COA3,
SNX2, EML3, NCOR1, NME6, NME8, TMF1, SNRPA1, CRBN, PLIN1, UCKL1, CELF3, ADHFE1, SPOPL, MRPL41, FGD6, CYB5R3, TMEM144, U2AF1, SLC25A13, FBXO44, TBL1XR1, SSBP1, SF3A3, SLC9A7, FMR1NB,
ACTL6B, CSGALNACT1, KCNQ2, EFNB1, ALDOB, HDHD5, MRTFB, ATP5IF1, ESS2, MICOS10, LHFPL6, ODAD3, H2AC4, FOSL2, MRPS30, NSFL1C, DRAM2, TACO1, LYST, ZNF789, LRPAP1, TARDBP, BPTF, SFXN3, HIBCH,
POLR2I, PPIL2, UBXN7, RANBP3, ADGRB2, TNPO3, PTPDC1, CCN3, DNAJB6, SAMD15, ZNF76, PTCD3, RPS6KA6, SYNE2, DDX24, IWS1, POGLUT2, USO1, CTDP1, CD2, NELFCD, NTAQ1, VEZF1, SCML1, FMNL3,
WBP11, MSRA, TOMM40, SKAP2, XRCC5, PSMD4, TADA2B, GNAS, ZNF830, PMM1, SP3, FBXO38, GOLGA4, TAF5, COASY, UBR2, CASP1, SETD5, TCF7L1, MYO5B, CDC27, KDF1, NR3C1, RNASE12, TM2D1,
MCM3, LCORL, ADGB, RGS3, IDH3G, PDLIM7, SYNJ2, LIMA1, PALB2, STAC3, MCM7, TBC1D22B, KLHL38, LUZP1, TYW2, EIF4H, LPCAT2, TMEM165, RFC2, IP6K1, USP35, MAP4, GARNL3, GLG1, KCTD20,
WDR46, JAKMIP2, CCAR2, ODF2L, MUS81, NANS, CGRRF1, YAF2, LAD1, TMEM181, PIP4K2C, MAPK11, RBFOX2, ZNF766, IBTK, INTS6, SP8, BRCA2, ZSCAN20, TDRD3, SNRNP27, DNTTIP2, PQBP1, GFRA2, INHBE,
RALGPS2, MEOX1, FBXW11, PAK1IP1, GLI1, SMC5, PCMTD1, TECR, TMOD2, CAVIN1, PLPP4, SLX9, SLC60A2, ZDBF2, ACBD5, WDR74, SBNO1, CELF2, SPATA31F1, TNRC18, GPR132, PLK4, PSMB2, SORBS2, EPHA6,
MORC4, UQCRQ, PFKFB3, IDH3B, SH3RF2, EDA, BAD, PUSL1, MAMDC4, EFNB2, HDHD3, IRF2BP1, ZMAT2, P4HA2, RFXANK, CACTIN, CALD1, PKNOX1, ATRX, GDNF, ARFGAP2, HDAC2, MTFR1L, CDCA2, RPS6KA2
